Organism: Homo sapiens
Source: DisGeNET, curated associations
Class: Disease or Syndrome

Associated genes (6):
- DBT (dihydrolipoamide branched chain transacylase E2): score 1.00; CLINGEN, CTD, GENOMICS_ENGLAND, UNIPROT; 13 papers
- BCKDHA (branched chain keto acid dehydrogenase E1 subunit alpha): score 0.80; CTD, GENOMICS_ENGLAND, UNIPROT; 11 papers
- BCKDHB (branched chain keto acid dehydrogenase E1 subunit beta): score 0.80; CTD, GENOMICS_ENGLAND, UNIPROT; 5 papers
- BCAT2 (branched chain amino acid transaminase 2): score 0.52; CTD; 1 papers
- PPM1K (protein phosphatase, Mg2+/Mn2+ dependent 1K): score 0.52; CTD; 0 papers
- DLD (dihydrolipoamide dehydrogenase): score 0.33; GENOMICS_ENGLAND; 0 papers

Disease: Maple Syrup Urine Disease
UMLS: C0024776
